LMX1A (Homo sapiens): relations recorded in MSigDB transcription factor motif sets

LMX1A has its expression controlled by GTF3A; IRF1; LHX3; MAZ; MYC; PAX4; PITX2; SP1; SREBF1; TCF3; TFDP1; VSX1; ZEB1.